Transcription factor: GATA3 (GATA binding protein 3)
Species: Homo sapiens
Database: ChEA3 tissue library, innate immunity
Content: genes co-expressed with the factor in samples of this tissue

Co-expressed genes (300):
PSMD5 SH2D2A IL2RB FASLG TRAV4 TRBV2 TRAJ18 TRAJ5 RP11-613F22.7 TRAJ12 DTHD1 TRAJ1 CD3E TRAJ9 SH2D1A HORMAD2 TRAJ7 TRAJ6 TRAJ34 TRAJ35 RP11-445O16.2 RP11-613C6.4 FXNP2 EEF1A1P41 PSMA8
CTD-2285G11.1 ARL4AP1 CTD-2576D5.3 RP11-204M4.1 KRTAP10-7 RP11-182J1.11 KRTAP10-4 RP11-293G6__B.8 AC016908.1 ADAD1 EIF4A1P12 RPS3AP3 TRIM53BP BMPR1AP1 RP11-751L19.1 CKBP1 RP11-390F4.2 STYK1 AC131097.4 RP11-227D13.2 RP4-552O12.1 RP13-150K15.1 TXNDC8 TRAJ8 RP1-281H8.3
IGLVIVOR22-2 FETUB WBP11P1 RNF2P1 NPM1P33 ITK AC073415.2 FDPSP5 SLC25A14P1 AC016292.3 TMA16P2 ZAP70 RP11-656G20.1 AC090453.1 RP11-1072C15.1 XCL1 GAPDHP28 LYARP1 DNM1P34 KCNE2 CALM1P1 TRGV7 RP11-715I4.1 SPINK4 RP11-320L11.2
FAM204BP RP11-15B17.2 RP11-316K19.3 RP11-402J7.2 AL135791.1 TESPA1 CD8A NLRC3 SUV39H2 XCL2 AC073464.11 CCR8 RP4-800G7.1 HNRNPA1P60 HNRNPA1P21 ITM2A RP5-837I24.1 ZPLD1 FDPSP1 MTHFD1 RP11-342M1.7 UBASH3A FDPSP4 GZMA HSPB1P1
LCK RP1-249C1.1 RP11-616L12.4 KRT74 RP11-1018J11.1 TRGV2 ENTPD2 TRBJ1-5 TCF7 CTD-2335L22.6 ARL2BPP3 SLC47A1P1 CLDN8 NCR2 H2BC27P CCNE2 AC132479.4 GNAI2P1 NOL8P1 GZMM CD40LG OR4A12P MTND2P19 PRAMEF33 SHMT1P1
OR2AH1P EED C2orf69P4 EDAR C3orf85 RPL35AP18 RP11-754I20.1 OR1D3P THEMIS OR4N1P OR5D17P RPL12P27 TRIM60P15 TRIM77BP RP11-674I16.1 RP11-1082I11.2 RP11-84H6.1 GU182343.7 CDY22P RP11-486M3.2 OR5M11 OR51A1P OR5M3 SLCO1B1 MTCO2P21
MTND6P19 OR8H2 ZNF877P RP11-566K19.9 CCDC185 RP11-481L19.3 PRAMEF10 RP11-745K9.2 RP11-525E9.1 ICOS GVINP1 RP11-440I14.4 TRIM51DP RP11-512G4.1 USP9YP2 KRTAP1-4 UBE2V1P3 RPL7AP61 RP11-1315F8.2 RP11-11L12.2 RECQL PDGFD RPL5P34 AC005559.3 MTND3P24
RP11-174C7.3 TOMM20P2 RP11-686D22.10 CXorf65 AC016907.2 RPL21P112 OR51B3P BNIP3P34 DFFBP1 HMGB1P46 RP11-962G15.2 ABCA12 TUBB4AP1 SERPING1 RP11-23J9.3 STAT1 CPA2 RPL23AP64 RP11-463J7.3 MTCO3P46 COL6A5 GRAP2 HENMT1 ADAM2 RPSAP72
SPO11 TRBC1 RP5-1147A1.1 NIPA2P2 PZP COX6B1P6 UGT2B26P COL4A3 GGT2P IDE UBTFL7 MTND5P18 EIF4A1P11 VSX2 PASK TRBV18 SLC9B1P1 PLA2G2F FKBP6 GS1-345D13.1 KLRG1 KRT8P32 RP11-187E13.3 TRBV6-5 CEACAMP10
GNRHR AC012075.1 KIR2DL3 MTND6P10 OR5AC2 MTMR2 TC2N TRAV3 OR2D2 OGN OR13Z3P ATP5F1EP1 CD247 TRAV38-1 DASS-161H22.6 CCNA2 RP11-380I20.2 RP11-293B7.1 HMGB1P4 AC005255.6 MTND5P4 CRYBG1 OR5F2P TRAC OR4A5
OR52J1P BRDTP1 RP11-335L23.2 TRAV14DV4 MAL RP11-678L1.1 IL32 AP000647.3 MTND1P2 WBP1LP12 KRT86 TRAV23DV6 UGT2B29P CD2 RP11-80H18.3 CTD-2552B11.3 MYOF MTND1P24 TRIM60P13 RP11-540B6.2 TGIF2P1 NDUFA5P9 RP11-9D8.1 TRAV20 AK6P1
OR5B21 SF3A3P1 HOPX CCND2 TRAV12-2 HNRNPA1P39 TRAV1-1 MRPS17P5 SNX10 PRKCQ AC245015.1 NLRP9P1 RP11-2H8.4 PGBD4P8 TUBG1 RPS2P4 CDCA5 UBXN4 SCGB1D1 PPWD1 FGF7P2 ALPG KLK15 TRBV4-3 KIR2DS2
